# neurodevelopmental disorder with ataxic gait, absent speech, and decreased cortical white matter

Organism: Rattus norvegicus
Source: Alliance of Genome Resources disease annotations
Evidence codes: IEA electronic annotation

An autosomal dominant intellectual developmental disorder characterized by severely delayed psychomotor development apparent from infancy including delayed and difficulty walking, intellectual disability, and absent speech; decreased cortical white matter often with other brain anomalies; and variable additional features including hip dysplasia, tapering fingers, and seizures that has material basis in heterozygous mutation in the RAB11B gene on chromosome 19p13.

Associated genes (1):
- Rab11b (RAB11B, member RAS oncogene family): implicated via orthology, IEA based on RAB11B (Hsa)

Identifier: DOID:0070753
Synonyms: NDAGSCW; RAB11B-RELATED CONDITION
Parent terms: is a autosomal dominant intellectual developmental disorder; is a Leukoencephalopathies
